Organism: Homo sapiens
Source: DSigDB
Evidence: approved drug, PubChem bioassay activity

Targets (2):
- ESR1 (estrogen receptor 1): Ratio Potency (uM) 4.77156 uM; Potency 7.5624 uM
- TDP1 (tyrosyl-DNA phosphodiesterase 1): Potency 10.5931 uM

Compound: IVERMECTIN
